Set: Orf virus ORF025 DNA polymerase
Species: Homo sapiens
Database: Enrichr library Virus-Host PPI P-HIPSTer 2020
Set type: human proteins that interact, or are predicted to interact, with a virus or viral protein
Resource: http://phipster.org/

Genes (36):
- APP (amyloid beta precursor protein)
- B2M (beta-2-microglobulin)
- BAG3 (BAG cochaperone 3)
- BRCA1 (BRCA1 DNA repair associated)
- CD8A (CD8 subunit alpha)
- CTNNB1 (catenin beta 1)
- ELAVL1 (ELAV like RNA binding protein 1)
- EP300 (EP300 lysine acetyltransferase)
- ESR1 (estrogen receptor 1)
- EZR (ezrin)
- GRB2 (growth factor receptor bound protein 2)
- HSPA4 (heat shock protein family A (Hsp70) member 4)
- ITGA4 (integrin subunit alpha 4)
- MEX3C (mex-3 RNA binding family member C)
- MSN (moesin)
- NPM1 (nucleophosmin 1)
- PSMD4 (proteasome 26S subunit ubiquitin receptor, non-ATPase 4)
- RAD23B (RAD23 nucleotide excision repair protein B)
- SFN (stratifin)
- SQSTM1 (sequestosome 1)
- SRC (SRC proto-oncogene, non-receptor tyrosine kinase)
- SRPK2 (SRSF protein kinase 2)
- STAT1 (signal transducer and activator of transcription 1)
- STAT3 (signal transducer and activator of transcription 3)
- TAP2 (transporter 2, ATP binding cassette subfamily B member)
- TRIM28 (tripartite motif containing 28)
- UBC (ubiquitin C)
- UBD (ubiquitin like modifier D)
- VARS1 (valyl-tRNA synthetase 1)
- VHL (von Hippel-Lindau tumor suppressor)
- YWHAB (tyrosine 3-monooxygenase/tryptophan 5-monooxygenase activation protein beta)
- YWHAE (tyrosine 3-monooxygenase/tryptophan 5-monooxygenase activation protein epsilon)
- YWHAG (tyrosine 3-monooxygenase/tryptophan 5-monooxygenase activation protein gamma)
- YWHAH (tyrosine 3-monooxygenase/tryptophan 5-monooxygenase activation protein eta)
- YWHAQ (tyrosine 3-monooxygenase/tryptophan 5-monooxygenase activation protein theta)
- YWHAZ (tyrosine 3-monooxygenase/tryptophan 5-monooxygenase activation protein zeta)
